GO term: chromatin
Species: Candida tropicalis MYA-3404
Database: Gene Ontology annotations
Description: The ordered and organized complex of DNA, protein, and sometimes RNA, that forms the chromosome.
Identifier: GO:0000785
Parent terms: is a cellular anatomical structure; part of chromosome
Child terms with annotated genes: histone acetyltransferase complex (18); nucleosome (11); CENP-A containing chromatin (1); SWI/SNF superfamily-type complex (17); HDA1 complex (1)
Aspect: cellular component
Evidence codes: IEA electronic annotation

Genes annotated directly: located in, IEA (14):
- BCR1 (transcription factor BCR1)
- BRG1 (GATA-type transcription factor BRG1)
- CTA26 (Cta26p)
- FHL1 (Fhl1p)
- HMO1 (Hmo1p)
- MCM1 (transcription factor)
- NDT80 (transcription factor)
- RAP1 (DNA-binding transcription factor)
- RCA1 (Rca1p)
- ROB1 (Zn(II)2Cys6 transcription factor ROB1)
- SET3 (histone-binding protein)
- TBF1 (Tbf1p)
- TEC1 (transcription factor TEC1)
- WOR1 (transcription factor WOR1)

Further genes annotated to more specific terms (47):
ACT1, ADA2, ARP4, ARP9, CSE4, CTRG_00522, CTRG_01126, CTRG_01148, CTRG_01229, CTRG_01442, CTRG_01748, CTRG_02434, CTRG_02589, CTRG_02827, CTRG_03700, CTRG_04010, CTRG_04586, CTRG_04674, CTRG_04739, CTRG_04797, CTRG_04822, CTRG_05903, EAF3, EAF6, EAF7,
EPL1, ESA1, GCN5, HAT1, HHF1, HHF22, HHT1, HHT2, HHT21, HTA1, HTA2, HTA3, HTB1, NBN1, NGG1, NPL6, SNF2, SPT3, SWC4, SWI1, VID21, YAF9
